Set: HCA4
Species: Saccharomyces cerevisiae
Database: YeastEnrichr library PPI Hubs BioGRID 2018
Set type: interaction partners of the named gene

Genes (90):
ATG1 BFR2 BUL2 CBF5 CFT2 CRM1 CRN1 DHH1 DOA1 DPB2 DSN1 EFT2 ENP2 ENT5 ESA1 ESF1 ESF2 ESP1 FIP1 FUN14 GIS2 GLC7 HAS1 HCA4 HMO1
HTA2 IMD2 IMD3 IPP1 KRE33 MAK21 MLC1 MPP10 NOC4 NOP1 NOP12 NOP56 NOP58 ORC1 PAB1 PAP1 PFS2 PTA1 PTI1 PUB1 PWP2 RDN25-1 REF2 RNA14 RPC82
RPF2 RPL13A RPL13B RPL16B RPL2A RPL4A RPL6B RPL8A RPP0 RPS4A RPS7A RRP36 RRP5 RRS1 RTK1 RVS167 SAT4 SBA1 SBP1 SGV1 SKY1 SMT3 SNF1 SNR128 SNR17A
SNR17B SPT5 SRO9 STM1 SWD2 TEF1 TOM1 TPK1 TRX1 UBP10 UTP9 VAM6 YCK1 YRA1 YSH1
